Organism: Homo sapiens
Source: Probes & Drugs

Targets (7):
- ALDH1A1 (aldehyde dehydrogenase 1 family member A1): biochemical pActivity 4.85
- CYP1A2 (cytochrome P450 family 1 subfamily A member 2): biochemical pActivity 5.6
- CYP2C19 (cytochrome P450 family 2 subfamily C member 19): biochemical pActivity 5.85
- CYP2C9 (cytochrome P450 family 2 subfamily C member 9): biochemical pActivity 6.7
- HPGD (15-hydroxyprostaglandin dehydrogenase): biochemical pActivity 4.55
- HTT (huntingtin): biochemical pActivity 4.45
- MAPT (microtubule associated protein tau): biochemical pActivity 4.55

Compound: PD233239
